Organism: Schizosaccharomyces pombe
Source: PomBase single-locus phenotype annotations

Genes whose perturbation gives this phenotype (2):
- clr4 (histone lysine H3-K9 methyltransferase (Suv39) Clr4): clr4delta (deletion, cell growth assay) PMID:31278118
- swi6 (heterochromatin (HP1) family chromodomain protein Swi6): swi6delta (deletion, Chromatin immunoprecipitation experiment) PMID:17289569; swi6delta (deletion, cell growth assay) PMID:31278118

Phenotype: normal protein localization to euchromatin
A cell phenotype observed in the vegetative growth phase of the life cycle in which the localization of a protein to euchromatin is normal (i.e. indistinguishable from wild type).
Identifier: FYPO:0007278
Synonyms: normal protein localisation to euchromatin; normal protein localization to euchromatin during vegetative growth
Parent terms: is a normal protein localization to chromatin during vegetative growth
